Organism: Mus musculus
Source: UniBind robust binding sites
Method: ChIP-seq peaks with a well-placed motif match, within 1000 bases of a transcription start site; from most of the collection's experiments

Genes with a site, most supported first (2471):
Ly96, Agfg1, ENSMUSG00000093782, Mgat5, Aldh9a1, ENSMUSG00000095752, Gm37800, ENSMUSG00000052426, Gm18391, Mgat4c, Tbk1, Gm12092, Blmh, Ksr1, Plekhh3, Arsg, Slc16a6, Mafg, Rreb1, Dok3, Gm28557, ENSMUSG00000114522, Gm47601, Nt5dc2, Gm49031,
ENSMUSG00000115829, Oxr1, Plec, Pla2g6, ENSMUSG00000116793, ENSMUSG00000073647, ENSMUSG00000117359, Mir6360, Adnp2, Rtn3, Mrc1, Bbln, ENSMUSG00000106994, Zfp267, Pgrmc2, ENSMUSG00000105258, 4931440P22Rik, Arl14, Gstm4, Ufl1, ENSMUSG00000087307, Samd11, ENSMUSG00000111895, Dbf4, Aff1,
Gm22557, Rasal1, Gm43397, Ptcd3, Ryr1, Gm44861, Gm15412, Gm44648, Nupr1, Lsp1, Rad23a, Gm27169, Aprt, 4930540M03Rik, Lrrfip2, Gm47131, Aox1, Abcb6, Or9s13, Tmem37, Gm15480, ENSMUSG00000088165, Gm17980, Mir6338, Adap2os,
ENSMUSG00000088259, Nol11, Pnpla8, Gm47096, Pax9, Gm17195, ENSMUSG00000112421, Tmem179, ENSMUSG00000083667, Anxa7, Gm49204, Trim35, 1700001G11Rik, Rhobtb2, Gm22488, Tnp2, Fgd4, Gm7043, ENSMUSG00000117415, Pcyox1l, Or4d6, Gm13590, Or5ak25, Or5j3, Morrbid,
Cpxm1, A530006G24Rik, Mmp9, Rtel1, P2ry12, Csf1, Arsj, Gm43524, ENSMUSG00000055216, Eva1b, Magi2, Gm22054, Gm43020, ENSMUSG00000106706, Gm42571, Gm42714, Tmem175, Gak, Gm15690, Gm43661, 2210408F21Rik, Vmn1r39, Gm44415, Zfand4, Gm25134,
Gm20479, Or52d1, ENSMUSG00000099803, Gm45683, Trappc11, Gm18001, Zfp1, Gm19174, Sh2d7, ENSMUSG00000093759, Gm29283, Arhgef4, ENSMUSG00000089088, Gm37931, Pla2g4a, Gm22357, Gm22489, Gm50452, Snord78, Gm23212, Mir199a-2, Dnm3os, Mir214, Spta1, Gm37177,
Capn8, Scml4, Gm35028, Srgn, Gm12223, G3bp1, Kcnab3os, Ftsj3, Psmc5, Rock2, ENSMUSG00000089441, Cox16, Gm48771, H3c6, Mir6368, Arrdc3, ENSMUSG00000089827, 9330111N05Rik, Gm4211, 3830408C21Rik, Gm56724, Ang2, Gm23758, Emc9, Fgf9,
Nuggc, Gm34643, Gm31072, 1700100I10Rik, ENSMUSG00000098308, Eif3d, Gm49489, Gm49478, Hapstr1, Gm53024, Abcf3, Gm15760, ENSMUSG00000116999, Gm49631, ENSMUSG00000117577, Gm50244, ENSMUSG00000094158, Rasgrp3, Cep120, Zfp407, Snx32, Slc3a2, Tmc1, ENSMUSG00000114235, Sufu,
Ak1, ENSMUSG00000085087, ENSMUSG00000110205, Med19, Tmx2, Gm28635, Rtn4rl2, ENSMUSG00000084043, Gm13973, Srxn1, Lrrc31, Gm43774, Gm42457, Gm42893, Gm43833, Slc25a51, Txn1, Cc2d1b, Gm12743, Prdx1, Gpat3, ENSMUSG00000087611, Spp1, Katnal1, Smo,
Exoc4, 2610300M13Rik, Dnah6, ENSMUSG00000081805, ENSMUSG00000107728, Tmem86b, Cyp2b23, 1700020L13Rik, Wdr62, Gm12758, ENSMUSG00000086526, Slc7a9, Gm44573, Cd33, ENSMUSG00000076036, Tm2d3, Acsm1, Tnrc6a, Gm57854, Tacc2, Ankle1, Gm45640, ENSMUSG00000110661, Nfat5, Gm7244,
Tbcel, Gm47543, Gm47854, Gm47800, ENSMUSG00000111364, Dgat2l6, Eloc, D030040B21Rik, ENSMUSG00000101644, Ptp4a1, ENSMUSG00000101223, Vwa3b, Pikfyve, Idh1, Xrcc5, Psmd1, Ugt1a5, ENSMUSG00000102277, Atp1b1, ENSMUSG00000104464, Gm37432, Slc30a1, Gm16897, Ncoa7, Gm38231,
Cdk19, Fabp7, Gm17148, Gm48023, Gm47480, Gm48118, Ptges3, Baz2a, Or6c8b, Nf2, ENSMUSG00000103828, Mrnip, Or5af2, Gm12304, Wrap53, Trp53, Mir467f, Plscr3, ENSMUSG00000085578, Cep95, Ddx5, Gm24233, Gm48258, Psma3, Gtf2a1,
Epdr1, BC005537, Gm22806, Cts7, Ptdss1, Mterf3, Gm5086, Tnpo1, Gng2, Ldb3, Ghitm, Ang6, Gm16301, ENSMUSG00000102151, Gm48926, Scrt1, Gm49490, ENSMUSG00000091492, Aco2, Phf5a, Dazap2, ENSMUSG00000097093, ENSMUSG00000084304, Gm15835, ENSMUSG00000093897,
Etv5, Gm26569, Rubcn, Tedc2, H2-T22, Gm6034, Mocos, Bin1, ENSMUSG00000117926, Rps14, ENSMUSG00000117779, Actn3, Gm50345, ENSMUSG00000117964, ENSMUSG00000087002, Fam107b, Gm13411, ENSMUSG00000108210, Dcaf17, Or4c119, Slc39a13, Emc7, Fmn1, ENSMUSG00000085448, Gm29010,
Acss2, Gm14254, Ube2v1, Gm14237, ENSMUSG00000086970, Cetn4, Bbs12, Gm43439, Larp1b, Gfm1, Shc1, Nup210l, S100a10, Gm42743, H3c13, Gm20628, H2bc18, ENSMUSG00000097299, ENSMUSG00000097539, Phgdh, Vangl1, ENSMUSG00000104685, Gm42677, ENSMUSG00000105961, Sec24d,
Tifa, Eif4e, Mir1956, Mdn1, ENSMUSG00000081592, Dnaja1, Mir207, ENSMUSG00000084404, 2310002L09Rik, Atpaf1, Gm37817, ENSMUSG00000082891, 1700021L23Rik, Gm13059, Park7, Kcnab2, Nphp4, ENSMUSG00000097871, Mxra8, Mxra8os, Chpf2, Gm42728, Gm43280, Cxcl10, Wdfy3,
ENSMUSG00000106492, Gm42793, Gm3786, Pptc7, Gm43412, ENSMUSG00000106899, ENSMUSG00000106674, Ccdc126, Cidec, Gm44227, Gapdh, Kcnc3, ENSMUSG00000109491, Ptov1, Gm30075, Sv2b, 1500012K07Rik, Gm45162, Gm44934, 4930431P19Rik, Gm23100, ENSMUSG00000003812, Cdh5, Aars1, Usp10,
ENSMUSG00000092329, Gm18997, Gm48142, Tmed1, Herpud2, Gm29642, Gm48272, Or8b3b, Layn, Spg21, Gsta4, Ibtk, ENSMUSG00000103715, Gm26797, Ikbkg, Gm14860, Rbbp7, Mpp4, Gm37205, Gm37959, Lrrfip1, ENSMUSG00000083064, Hdlbp, ENSMUSG00000101549, ENSMUSG00000079138,
Gm7299, Mir1981, Gm37662, Angel2, Gm25515, Gm30906, Sirt1, Gm32515, Rhobtb1, A930033H14Rik, Nfic, Tcp11l2, Mdm2, Xpot, Cd63, Gm12148, Sqstm1, Gm45605, Pld2, ENSMUSG00000072768, Haspin, Tsr1, Mir22, ENSMUSG00000083161, Slfnlnc,
Mtmr4, Lpo, ENSMUSG00000082706, Tlk2, ENSMUSG00000099681, Wipi1, Etv1, Klc1, Sfrp4, Hfe, Gm47150, Zfp169, ENSMUSG00000053181, Gm31219, ENSMUSG00000114823, Cenph, Oxsm, Kcnk16, Gm49519, Naa30, Arl11, Otulinl, Gm49282, Asap1, Adck5,
Csdc2, Pced1b, Tuba1c, Kcnh3, AU021063, ENSMUSG00000089207, ENSMUSG00000088049, Map3k13, 1300002E11Rik, Gm9968, Gm26369, ENSMUSG00000093998, Snrpc, Flot1, Gm14871, Treml4, Gm49865, Mir5709, Birc6, Gm4832, Ammecr1l, Pcdh12, Gnpda1, Phax, Aldh7a1,
Gstp1, Gm54420, Psat1, Vps13a, C730002L08Rik, Mir181a-2, Stam2, Timm10, Gm23390, Ehd4, Sord, Mir103-2, Nanp, Pxmp4, Zfp217, ENSMUSG00000103399, Rpl22l1, ENSMUSG00000103827, 4930594O21Rik, Trim2, Dennd4b, Gm16048, Cdc42se1, Mllt11, Extl2,
Gclm, Odf2l, ENSMUSG00000087614, Rgs3, Mier1, Dnai4, ENSMUSG00000083783, Ago3, Sytl1, C1qb, ENSMUSG00000103366, H6pd, ENSMUSG00000104716, Gm23838, ENSMUSG00000106269, Gm43611, ENSMUSG00000088707, Gm42482, Commd8, Mir5098, Pf4, ENSMUSG00000088949, Plac8, ENSMUSG00000097877, Gm43592,
Atp2a2, Mir7033, ENSMUSG00000094372, Chst12, Klhdc10, Gm20730, Tax1bp1, Gm43966, Gadd45a, E230016M11Rik, Loxl3, Dok1, Gm7946, Gm43932, Gm16199, Gm18609, Itfg2, Gm16186, Gabarapl1, ENSMUSG00000097675, Cmas, Gm44086, Resf1, Zfp324, Fbxo46,
Opa3, Zfp428, ENSMUSG00000108304, Acp7, Htatip2, Gm45718, Trim12c, Gm45084, Gm44749, ENSMUSG00000084484, Aldoa, ENSMUSG00000108617, Cd209b, Tubgcp3, 4931415C17Rik, Gsr, Cenpu, Zswim4, Yju2b, Utp4, Chtf8, Derpc, Tomm20, ENSMUSG00000110671, Keap1,
Slc37a2, Gm48081, Or8c9, Pstpip1, Clk3, Hacd3, Parp16, Sltm, Gm7265, ENSMUSG00000102097, Stag1, Mlh1, Epm2aip1, Ddx3x, Steep1, Plac1, Pdk3, 5730416F02Rik, Gm24723, Dst, Gm37127, Gm37068, Gm9553, Prkag3, Tuba4a,
Dner, Mir5126, ENSMUSG00000103996, 1700067G17Rik, Gm29462, Gm8089, Gm29345, Syt2, Gm26783, Ube2t, ENSMUSG00000088246, Ifi204, Kmo, Cox20, ENSMUSG00000086350, ENSMUSG00000102922, Ccdc121rt1, Gm37018, Flvcr1, ENSMUSG00000097845, Spata45, Esr1, Ipcef1, Gm48759, Gm20125,
Nt5dc1, ENSMUSG00000111293, Ranbp2, Psap, Gm47594, ENSMUSG00000048185, Gm48036, Susd2, Gm867, Krtap10-20, Pdxk, Arid3a, Midn, Mob3a, Izumo4, Gna11, ENSMUSG00000112110, ENSMUSG00000090200, Mterf2, Mybpc1, Metap2, ENSMUSG00000089146, Gm47223, Gm36208, Or6c8,
Patz1, Znrf3, Zrsr1, ENSMUSG00000083990, Canx, ENSMUSG00000080918, Slc36a1os, ENSMUSG00000083657, Trim11, 2310058D17Rik, Akap10, Zswim7, Ttc19, Kdm6bos, Tmem102, Kctd11, Eno3, Gm12319, ENSMUSG00000084666, Spag9, Gm11537, Tmem106a, Snhg16, Snord1c, Ccdc40,
Tbc1d16, Gaa, Cd7, Tex19.2, Tex19.1, Narf, Dnmt3a, 5033421B08Rik, Gm47391, Lratd1, Lpin1, Abcd4, Gm48632, Gdi2, H2ac14-ps, ENSMUSG00000105238, H2bc14, D130043K22Rik, Serpinb6b, Serpinb9, Gm48703, Secisbp2, Kif27, Ptch1, Sgtb,
ENSMUSG00000114656, Hspb3, Gm47794, Ngly1, Gm48163, ENSMUSG00000098609, ENSMUSG00000090180, Gmfb, Acin1, Cpne6, Mir6539, Tnfrsf10b, Tpt1, Gm4285, Ccdc122, Lacc1, Gm41230, Selenop, 4930413F20Rik, ENSMUSG00000115811, Gm49241, Zfat, ENSMUSG00000099958, Them6, Dmc1,
ENSMUSG00000080527, Prr5, Ppp6r2, Gm15381, Atf1, Pou6f1, Gm49492, Cela1, Coro7, Mir6364, Mrtfb, Gm9974, Gmnc, Gm49645, Tigit, ENSMUSG00000076284, Sod1, Rcan1, 1810053B23Rik, Pcp4, Zfp52, 9330136K24Rik, Sox8, Cerox1, Gm8225,
Pxt1, Gm49999, Zfp870, Gm16181, Cdsn, Tgif1, Gm9320, Gm7527, Usp14, ENSMUSG00000077588, Nrep, Gm10549, Dnajc18, Dpysl3, Slc26a2, Nars1, Clcf1, ENSMUSG00000117873, Yif1a, Eml3, Rom1, Gm50346, Stx3, Fam111a, Mir1192,
Btaf1, ENSMUSG00000097636, Frmd4a, Gm28641, Il15ra, Vim, Gm25147, Snora43, Snhg7os, Zer1, 9330198N18Rik, ENSMUSG00000081421, Lrp1b, Scrn3, Cirsr, Rbm45, Or4c52, ENSMUSG00000082328, Wt1, Slc23a2, Gm14051, Plagl2, Gm25129, Lpin3, Gm16751,
Oser1, ENSMUSG00000099632, Serinc3, 0610039K10Rik, A530013C23Rik, ENSMUSG00000106096, ENSMUSG00000105397, Gm9701, Cd1d1, Lmna, Zbtb7b, Gm15417, Gm43243, Gm43066, Rtca, Pkn2, 9530052C20Rik, Gm43646, Gm11899, Fam219a, Dnai1, Lpar1, Gm11403, Cimap2, Cdkn2c,
Zfp69, Gm12939, Cd52, Spata21, Efhd2, Gm29367, ENSMUSG00000084807, ENSMUSG00000114430, ENSMUSG00000085352, Rnf32, Il6, Gm2420, Lrrc66, Csn3, Arhgap24, Idua, ENSMUSG00000095477, 4932422M17Rik, Pitpnm2, Ccl24, Ywhag, Gm43604, Vgf, ENSMUSG00000106190, Nudt1,
Gna12, ENSMUSG00000106733, Tex26, Pon3, Gm42856, Lncpint, ENSMUSG00000093085, Vmn1r38, ENSMUSG00000108371, ENSMUSG00000107610, Gm44418, ENSMUSG00000107432, ENSMUSG00000108574, ENSMUSG00000107458, ENSMUSG00000108196, Etfrf1, Leng8, D030047H15Rik, Gm45365, Napa, Hif3a, Phldb3, Pak4, Zfp790, Gm26920,
Zfp566, Tmem147, Tmem147os, Pepd, Zfp719, Klk5, Pnkp, Gm45564, Mamstr, ENSMUSG00000110357, Gm44913, ENSMUSG00000109021, Gm44704, Gm26862, Or51e2, Gm45667, Zbed5-ps, Tead1, ENSMUSG00000085945, Gm45614, ENSMUSG00000109404, Pagr1a, Pagr1b, Hsd3b7, Stx4a,
Itgam, ENSMUSG00000108596, Bet1l, Ric8a, Gm45785, Pgghg, Cd151, Slc67a1, Gm7389, Gm15816, Fgfr1, Wrn, Clcn3, ENSMUSG00000045746, Gm15654, Calr3, Tmem38a, Smim7, ENSMUSG00000093276, Hmox1, Mcm5, Gm30329, Rnaseh2a, ENSMUSG00000090778, Mt3,
Psmd7, Ap1g1, Osgin1, Gm31718, Cwc15, Kdm4d, Qtrt1, Gm16853, Or8c14, Or8c16, Dpagt1, Phldb1, Rexo2, Cldn25, Hykk, Cyp11a1, 2300009A05Rik, Gm16759, Clpx, Pigb, Pigbos1, Sh3bgrl2, Gm29139, Copb2, ENSMUSG00000051074,
Ky, Glyctk, ENSMUSG00000088955, Gm38163, Gm49209, ENSMUSG00000089082, Azi2, Myd88, Acaa1a, ENSMUSG00000082356, Gm47128, Xk, Elf4, Ct55, Arhgef9, Gm14842, ENSMUSG00000083897, Iqsec2, Eif1ax, Txlng, Gm25565, Atp6v1h, Sgk3, Lactb2, Gm38382,
Bend6, Gm5266, ENSMUSG00000100178, Mstn, Hecw2, Capstert, Gm28845, Vwc2l, Fn1, Apol7d, Ttll4, Cryba2, Ptprn, Snord82, Glrp1, Gm28199, Otos, Mir149, ENSMUSG00000101995, Gm29140, Gm8321, Gm37510, Gm28857, Tmem9, Gpr25,
Gm9687, Tpr, Odr4, 2810414N06Rik, Gm28693, ENSMUSG00000102389, Gpr161, Mpzl1, ENSMUSG00000091393, Gm10522, Gm25560, Becn2, Cnih3, A130010J15Rik, Gm47710, Gm32283, ENSMUSG00000097107, Gm9767, Gm48335, Gm47702, Clvs2, Gm47389, ENSMUSG00000098993, ENSMUSG00000098409, Gm5040,
Gcc2, Tet1, ENSMUSG00000112813, Zwint, Gm15397, Gm46234, ENSMUSG00000112652, Hmg20b, Igf1, Ntrn4it1, ENSMUSG00000096598, Gm23698, Gm48851, Ptprr, Gm48403, Gm47024, ENSMUSG00000112243, Gm48426, ENSMUSG00000111926, Gm24179, Mars1, ENSMUSG00000098057, Gm11032, Ewsr1, Rhbdd3,
ENSMUSG00000084280, Snora9, Snhg15, ENSMUSG00000083925, Meis1, ENSMUSG00000085803, Gm12055, ENSMUSG00000088010, Gm22753, Acyp2, Gm12165, Irgm1, Cnot6, Zfp2, Zcchc10, Slc22a4, Lyrm7, Gm12247, Gm12246, H2bc27, Zkscan17, 4933439C10Rik, ENSMUSG00000108457, Mief2, Mir5100,
Specc1, ENSMUSG00000087003, Mir6924, Srr, Nsrp1, Mir423, Gm12346, Pigs, Gm11196, Omg, Gm25867, Psmd11, Gm11417, Ccl12, Ypel2, ENSMUSG00000085586, ENSMUSG00000093004, ENSMUSG00000098827, Nbr1, 4930417O22Rik, Gm11661, Gm11714, ENSMUSG00000075437, Tsen54, Caskin2,
Gm11732, Nploc4, ENSMUSG00000112723, Gm40271, E2f6, Gm49692, Adi1, Sypl1, 4933406C10Rik, Prps1l1, Snx13, Gm47371, ENSMUSG00000112412, Actr10, Gm39473, Kcnh5, Gpx2, Pals1, Gm48780, Actn1, Gm47766, Sipa1l1, Aldh6a1, Lin52, Rps6kl1,
Fos, Gm47116, Gm10433, Gm48296, Gm40557, ENSMUSG00000105998, Gm48807, 1700121N20Rik, Gm47187, Mok, 4921507G05Rik, ENSMUSG00000097081, Brf1, ENSMUSG00000093765, Gm35413, Chrm3, Gm47882, Amph, Vmn1r199, Vmn1r210, Vmn1r214, Vmn1r-ps126, Btn2a2, Gm11365, Serpinb9b,
Gm47065, ENSMUSG00000114665, Adtrp, Phactr1, Card19, Ogn, ENSMUSG00000113007, LOC139441153, Gm2762, Pcbd2, ENSMUSG00000113081, Fancc, Gm4935, Gm47194, Nlrp4f, Uqcrb, Ramacl, D030007L05Rik, Gm8227, Glrx, Cetn3, ENSMUSG00000097793, LOC118568041, Gm47653, ENSMUSG00000089972,
ENSMUSG00000042590, Pde4d, Rab3c, Snx18, Mocs2, Dusp13b, Lrtm1, Gm49309, Gm49310, Pip4p1, Vmn2r-ps111, ENSMUSG00000089469, Slc7a7, Bcl2l2, Gm20521, Ripk3, Pbk, Kctd9, Cdca2, ENSMUSG00000114621, Sorbs3, Gm4278, ENSMUSG00000100172, Gm34589, Mir5130,
Kctd12, ENSMUSG00000114980, ENSMUSG00000115548, Gm48970, Tars1, Gm49106, Gm49107, Npr3, ENSMUSG00000095678, ENSMUSG00000091194, Gm31458, Tspyl5, Cthrc1, 4930548G14Rik, Gm23665, Dscc1, Rnf139, Gm49356, Zfp572, Ndrg1, ENSMUSG00000091412, Ptk2, Gm49066, Gm28113, Gm29517,
Mroh6, Mapk15, Sack1h, ENSMUSG00000116145, Gcat, Gm49520, A4galt, Pacsin2, Gm49469, Zcrb1, Pphln1, Snora2b, Larp4, ENSMUSG00000100084, Gm49426, Gpr84, Or1f19, Tfap4, Gm49455, Prm1, Prm2, ENSMUSG00000109857, Pla2g10, Pla2g10os, Ypel1,
A930003A15Rik, ENSMUSG00000099233, Gm49598, 9230117E06Rik, Rtp4, Gm49518, ENSMUSG00000092636, ENSMUSG00000104844, Dppa2, Morc1, Gm22769, Gm9584, Gm49651, Chodl, Atp5po, Tfb1m, 1700102H20Rik, Gm29719, ENSMUSG00000116644, Gm16050, Wdr27, ENSMUSG00000116944, Zfp945, Gm25092, ENSMUSG00000095266,
Capn15, 1700022N22Rik, ENSMUSG00000118107, ENSMUSG00000094969, Anks1, ENSMUSG00000117007, ENSMUSG00000118119, Gm50218, Pdxk-ps, Zfp799, ENSMUSG00000096022, Pou5f1, ENSMUSG00000092219, Ppp1r10, Mir1894, H2-T10, ENSMUSG00000092277, Hsp90ab1, Sgo1, Plin5, Adgre1, Gm49927, Gm18961, 2410021H03Rik, Gm9351,
Cdc42ep3, Eml4, Stpg4, 1700116H05Rik, Gm50074, Gm50199, Slc25a2, Ppp2r2b, Lvrn, Marchf3, Ndst1, Bvht, Txnl1, ENSMUSG00000095778, Gm30641, Gm50219, ENSMUSG00000090451, Aip, Top6bl, Zdhhc24, Sipa1, Frmd8, Dpf2, Gm42067, Bscl2,
Gng3, Gm50343, ENSMUSG00000118273, D930032P07Rik, Hectd2, Blnk, 4930414N06Rik, Nolc1, Gm50187, Gm50188, 1810018F18Rik, Hspa12a, Gm37814, ENSMUSG00000089576, Gm13370, Tubb4b, Phyhd1, Fubp3, Swi5, Garnl3, Fbxw2, Pdcl, Gm13511, ENSMUSG00000087040, Pkp4,
ENSMUSG00000077464, ENSMUSG00000088994, Gm37964, ENSMUSG00000092851, Tfpi, Or8y1-ps1, Or8y2-ps1, Pramel6, Or4a81, C1qtnf4, ENSMUSG00000083951, Ldlrad3, Gm11060, Gm14137, Slc4a11, Plcb1, Kif16bos, Slc24a3, Rad21l, Bcl2l1, Necab3, ENSMUSG00000085317, Myh7b, Epb41l1, Gm20412,
Gm14221, Prex1, Sall4, ENSMUSG00000086348, Gm14258, Lsm14b, B230312C02Rik, Mrgbp, Zbtb46, Mrps28, Cyp7b1, Gm38324, Gm37889, Ssr3, Rapgef2, Gm42812, Pmf1, Sprr1a, ENSMUSG00000105708, ENSMUSG00000087660, Rps10-ps1, Mcl1, ENSMUSG00000095701, Cd160, Gm24435,
Gm42869, Cd101, Gstm5, 4933431E20Rik, ENSMUSG00000083462, Psma5, ENSMUSG00000085102, Cfap276, Vav3, Dph5, A930005H10Rik, Gm43724, Bmpr1b, Gbp2b, ENSMUSG00000105671, Gm24728, ENSMUSG00000085773, Bcl10, 4930503B20Rik, ENSMUSG00000085558, Platr9, Gm12455, Dcaf10, ENSMUSG00000081483, ENSMUSG00000080850,
Pakap, Patj, ENSMUSG00000086096, Ttc22, ENSMUSG00000082771, Zswim5, ENSMUSG00000086890, Rnf220, Gm12898, Ppih, ENSMUSG00000082200, Clic4, Srrm1, Capzb, Mrto4, Emc1, Fhad1os1, Fbxo2, Masp2, Cdk6, Gm43219, Gm42675, Dnd1-ps, Gm31752, Gm42951,
Trim54, Zfp513, Nelfa, D5Ertd579e, Cpeb2, Gm43509, Gm43317, Smim20, Gm43753, Arap2, Gm43842, Dcun1d4, Rufy3, ENSMUSG00000067101, Gm43251, ENSMUSG00000105097, 9430085M18Rik, ENSMUSG00000092354, Gm43333, Evi5, Rpl5, Slc26a1, Chek2, Hscb, Pitpnb,
ENSMUSG00000099219, Gm27680, Gm42489, Gm43353, Mir7229, ENSMUSG00000085713, Alkbh2, Myo1h, Bicdl1, Naa25, Adam1b, ENSMUSG00000104999, Acad12, Gm38102, Gm42495, Fis1, Gigyf1, Gm36266, ENSMUSG00000081228, Mir25, Mir106b, Mir93, Lamtor4, ENSMUSG00000097287, ENSMUSG00000108207,
ENSMUSG00000107271, Gm20488, ENSMUSG00000083620, Gm14528, Ssbp1, Gm16499, ENSMUSG00000095176, Suclg1, Mir7232, Mir468, ENSMUSG00000108194, Nfu1, Gm45140, Ccdc174, Gm44712, Gm5723, ENSMUSG00000107751, Depp1, Ube2q2l, ENSMUSG00000107572, Ldhb, Klhl42, Gm23462, Brsk1, Nlrp4c,
Zfp444, Gm29638, Gm45510, Vasp, Zfp109, Zfp93, ENSMUSG00000108518, Nlrp4a, ENSMUSG00000087371, Zfp27, Hcst, Lin37, Gpi1, Zfp975, Klk1b10-ps, 1700028J19Rik, Gm36864, Vrk3, Zfp473, Trpm4, Ldhc, Adamts17, Idh2, Gm45206, Gm18806,
Zfand6, 2610206C17Rik, Vmn2r-ps81, Gm45178, Myo7a, ENSMUSG00000099137, P2ry6, Or52b3, Trim6, ENSMUSG00000085049, A730082K24Rik, Gm45020, Vwa3a, Gm44661, Xpo6, Zfp771, Gm22809, Armc5, Zfp696, Ctsd, Gm44732, Dhcr7, Cd209e, ENSMUSG00000108941, Gm45074,
ENSMUSG00000096957, Gm44620, Gm16933, Gm45251, ENSMUSG00000063932, Gm45861, Trmt9b, Triml2, Mtnr1a, Lrp2bp, Gm45650, Hsh2d, Fam32a, Gm45903, Gm50464, Prdx2, Thsd8, Gm28516, Ces1e, Gm31036, Cbfb, ENSMUSG00000077549, ENSMUSG00000110592, Snai3, Casp12,
Mrpl4, Swsap1, Arhgap32, Chek1, Ei24, ENSMUSG00000110675, Or8c17, Or8g32, Or4d5, Ube4a, Bace1, Mir34b, Mir34c, Gm48193, ENSMUSG00000086648, Tcf12, Gm38192, Gm22830, Me1, A330041J22Rik, Dipk2a, Dzip1l, ENSMUSG00000111258, Gm28586, Gm29388,
Gm29387, Naa80, Col7a1, Gm26409, Ubp1, Xirp1, Rpl14, Gm18101, Porcn, Mpc1l, Mcf2, Renbp, Pls3, Mageb16, Pcyt1b, Ercc6l, Nap1l2, Morf4l2, BC065397, Gm16445, Acot9, Pir, Tmsb4x, 4933424G06Rik, ENSMUSG00000102676,
ENSMUSG00000099135, 1700066M21Rik, 4930558J18Rik, ENSMUSG00000083355, Gm37181, Gm27934, Slc11a1, Ctdsp1, Speg, Gm29125, Trpm8, Gm36970, Gm17415, D2hgdh, Relch, Pign, Gm24553, Cdh7, Rnu4atac, ENSMUSG00000107722, Tmem185b, Gm38026, Gm29599, Dyrk3, Arl8a,
Ncf2, Shcbp1l, ENSMUSG00000103771, Gm36975, Zbtb37, Gas5, Gm26224, 4930558K02Rik, F5, Nme7, Blzf1, Xcl1, Ifi205, Drc8, Gm5533, Disp1, ENSMUSG00000103451, Mtarc1, D1Pas1, Smyd2, Gm32250, Fbxo5, Gm48189, Gm40614, Gm48093,
Dse, Tspyl4, ENSMUSG00000097742, Gm31992, Cep57l1, Sesn1, Gm5949, Gm47644, Lrrc20, Gm7530, Arid5b, Ank3, Ipmk, Trpm2, Trappc10, Gm47976, Kiss1r, R3hdm4, Rps15, Gadd45b, ENSMUSG00000085779, Tjp3, Smim44, Gna15, Gm47697,
Tle6, ENSMUSG00000112082, Gm34983, A930009A15Rik, ENSMUSG00000112716, Gm47582, Shmt2, Gls2, Osm, Gm11961, Gck, Ddx56, Gm11979, Gm11982, Gm12001, Peli1, Mir1933, ENSMUSG00000085167, ENSMUSG00000085772, Efcab9, Spdl1, ENSMUSG00000082087, Gm26542, Maml1, Hnrnph1,
ENSMUSG00000093006, Gm12214, Hint1, Or2w3, Or5af1, Zfp39, ENSMUSG00000086063, Gm12272, Pmp22, Per1, Kdm6b, Gm12313, Scimp, C1qbp, ENSMUSG00000105756, Gm12329, Mnt, Rtn4rl1, Ift20, Tnfaip1, Gm48462, Ap2b1, Cltc, Gdpd1, Gm11479,
Gm11500, Itga3, Gm22423, Nfe2l1, Plxdc1, Dnajc7, Nkiras2, ENSMUSG00000089049, Brca1, Grn, Eftud2, Dnaaf19, ENSMUSG00000106014, Slc16a5, Grb2, Wbp2, Trim65, Tmc8, Cyth1, Sgsh, Slc26a11, Endov, A930037H05Rik, Hgs, Arl16,
Mrpl12, Kif3c, Dnmt3aos, Gm48610, Gm48774, Msgn1, Nbas, Trib2, ENSMUSG00000097580, Gm48558, Gm36372, Cimip5, Pdia6, ENSMUSG00000113669, Gm47713, Cmpk2, Gm48904, 5430401H09Rik, 9130015A21Rik, Gm48531, Akap6, Egln3, Fkbp3, L2hgdh, Dmac2l,
Gm38170, Fut8, ENSMUSG00000112150, ENSMUSG00000113881, Fcf1, Arel1, Gpatch2l, Ndufb1, Ddx24, Vrk1, B830012L14Rik, Ppp2r5c, Eif5, 5033406O09Rik, Ighv1-47, Zfp386, Itgb8, Ggps1, Arid4b, Psma2, Mrpl32, H2bc13, Trim38, Gm54771, Gm47751,
Nedd9, Fam120a, Fgd3, Nfil3, Lman2, Macroh2a1, Klhl3, ENSMUSG00000113257, Zfp458, Zfp429, Srd5a1, Nsun2, Lrrc14b, Gm29318, ENSMUSG00000106360, AW495222, Ccdc125, ENSMUSG00000114846, Erbin, Lrrc70, Gm48534, Ankrd55, Tcstv4, Ap3m1, Adk,
ENSMUSG00000114875, Gm26660, Mir3075, Gm18215, Samd4, Mettl3, Trdd2, Mmp14, ENSMUSG00000040840, Ppp1r3e, Dleu2, Wdfy2, Mir8098, ENSMUSG00000084465, Gm4240, Rb1, Tsc22d1, Rgcc, Kbtbd7, Rbm26, Gm24844, Marchf6, 9430069I07Rik, Gm34529, Klf10,
Azin1, Gm49077, ENSMUSG00000084562, Gm23848, Has2os, Gm24041, Lratd2, ENSMUSG00000097493, Slc45a4, Ift27, Gm49694, Triobp, Apobec3, Rpl3, Gm49553, Tnrc6b, ENSMUSG00000069439, Lncppara, Cdpf1, Cerk, ENSMUSG00000086424, Gxylt1, Rnd1, Gm5475, Igfbp6,
Nckap1l, Gm26822, Ccdc116, Ydjc, Tango2, Cdc45, Ufd1, Atp13a4, Ubxn7, Pcyt1a, Gm25079, Slc49a4, Hspbap1, Fbxo40, Gm15640, Gm49771, Ift57, Nsun3, Eva1c, A630089N07Rik, Dynlt1b, ENSMUSG00000116868, Fndc1, Airn, Dll1,
Chd1, Zfp947, Gm7072, Zfp40, Rnps1, D330041H03Rik, Igfals, Stub1, Rhot2, Gm50269, Fkbp5, Gm16195, Pim1, Gm20161, Gm22327, Gm50018, Tff1, Gm38099, ENSMUSG00000097305, Brd4, Tapbp, Gm19412, Tnxb, Csnk2b, Gpank1,
Mdc1, Gm20451, ENSMUSG00000092556, Gm49811, Tnfaip8l1, Catsperd, Lonp1, Ndc80, Mettl4-ps1, Gm50020, Svil, Mapre2, Rprd1a, ENSMUSG00000084467, Arap3, Spry4, ENSMUSG00000118257, Gm50408, Rbm27, Gm4013, Tnfaip8, ENSMUSG00000086607, Dctn4, St8sia3os, Gm50368,
Tcf4, Rpl17, Gm23301, Snord58b, ENSMUSG00000117888, 4930445N18Rik, Gstp2, Gstp3, A930001C03Rik, Klc2, ENSMUSG00000117710, Efemp2, Gm31166, Sac3d1, Slc22a12, Fkbp2, Lgals12, Cd5, Mrpl16, Dtx4, ENSMUSG00000118047, Cdc37l1, Brd10, Aldh18a1, Scd3,
Kazald1, 1810007D17Rik, Gm50440, Gata3, Gm13256, Nelfb, Slc34a3, Entpd2, Dipk1b, Mrps2, Kyat1, St6galnac6, Ralgps1, Traf1, Gm25081, ENSMUSG00000082931, Nr6a1, Arhgap15os, Gm13481, Tank, Scn2a, Ttc21b, Pex13-ps, Wipf1, Hoxd3,
Nckap1, ENSMUSG00000081073, Or4a73, Or4c126, Or4c127, Or4c3d, Slc35c1, Apip, Or4f60, Ccdc9b, Rpusd2, Vps18, Galk2, Usp50, Blvra, Bub1, Rassf2, Gm36967, Dstn, Snord17, Thbd, Cd93, Cst7, Foxs1, a,
Mtcl2, Ppp1r16b, ENSMUSG00000093040, Pltp, Gm14291, Slc9a8, Gm14403, Gm14326, Zfp971, Fndc11, Lime1, Tcea2, Fabp9, Gm37389, Gm37979, Ect2, 1700125G22Rik, Mannr, Prkci, Gm12532, 1700017G19Rik, ENSMUSG00000102808, Tmem154, Sh3d19, Smg5,
S100a3, ENSMUSG00000057829, ENSMUSG00000076037, S100a11, Gm12485, Gm43463, Gm43135, Gm29560, Ppm1j, Rap1a, Gm43109, 1700061I17Rik, Rwdd3, Mettl14, Slc39a8, Adh4, Sh3glb1, ENSMUSG00000087049, Aco1, Ubap2, Galt, Tpm2, Exosc3, ENSMUSG00000085876, Gm38343,
Abca1, ENSMUSG00000083735, Gm26657, Ecpas, ENSMUSG00000073843, Mup6, ENSMUSG00000080793, Caap1, E130102H24Rik, Gm12730, ENSMUSG00000028612, Nrdc, Ttc39a, Ttc39aos1, Faf1, Akr1a1, Ccdc163, Mmachc, ENSMUSG00000094405, Slc6a9, Kdm4a, Or13p4, Gm55994, Tmem54, Nhsl3,
ENSMUSG00000087575, Gm12962, Snora44, ENSMUSG00000064949, Snora16a, ENSMUSG00000080615, ENSMUSG00000105911, Rhd, Runx3, ENSMUSG00000086884, Gm13006, ENSMUSG00000101493, Arhgef10l, Tnfrsf8, Pik3cd, Gm9768, Plekhg5, Gm13117, Ski, Prkcz, Plekhn1, Fam133b, Gm5575, Nub1, ENSMUSG00000089475,
Rheb, Mapre3, ENSMUSG00000106229, Gm43850, Mir3097, Sh3tc1, Gm43184, Gm43183, Gm43772, Tmem165, Aasdh, Jchain, Naaa, Scarb2, Shroom3, Sec31a, Lin54, ENSMUSG00000088742, Cdc7, 4930428O21Rik, ENSMUSG00000099130, 2900026A02Rik, Cabp1, ENSMUSG00000094377, ENSMUSG00000096243,
Ncor2, Psph, Clip2, Gm42884, Nxpe5, Zfp157, Micall2, Gm42805, Lfng, Gm43703, 2900089D17Rik, N4bp2l2, Bet1, Samtor, Asb15, Mkln1, Mkln1os, Tbxas1, Adck2, Trbv12-1, Trbv24, Gm27549, Pdia4, Zfp212, Gimap9,
Osbpl3, Gm43897, Mad2l1, Igkv11-114, Igkv15-101, M1ap, Nagk, Gm6342, Isy1, Rpn1, Gm45216, Gm45215, Gm43912, ENSMUSG00000107704, Tmem40, Gm43916, M6pr, Apobec1, Gm6423, Mrpl51, Ncapd2, Kcna1, BC035044, Gm19434, Eps8,
Gm15687, ENSMUSG00000095288, Gm43908, ENSMUSG00000085039, Rps9, U2af2, Gm45133, Vmn1r-ps64, Rps5, ENSMUSG00000108854, Polr1g, A930016O22Rik, Zfp180, Irgc, Rab4b, Timm50, Zfp82, Fxyd7, Dpy19l3, Plekhf1, Josd2, Atf5, ENSMUSG00000074141, Nup62, Irf3,
Bcl2l12, Mrgpra9, Mrgprx3-ps, Svip, ENSMUSG00000088722, Gm6226, Gm44794, Tars3, Whamm, Il16, Tmem126a, Gm44907, ENSMUSG00000109037, Aqp11, Fam168a, P2ry2, Gm45548, Rhog, Or52f1-ps1, Trim30a, ENSMUSG00000086414, Arl6ip1, Gm44966, Ypel3, ENSMUSG00000055323,
Zfp668, Itgad, 2310057M21Rik, Zranb1, Or13a18, Cyp2e1, ENSMUSG00000109936, Kcnq1ot1, Tnfrsf26, E230032D23Rik, ENSMUSG00000073778, Ccl25, Elavl1, Gm44714, A230072I06Rik, Lamp1, Gm25278, Kat6a, Gm45647, Ubxn8, Mtus1, Acsl1, Irf2, Gm16675, Neil3,
Gm32568, Nr2c2ap, Myo9b, Haus8, Zfp882, Tpm4, Pkn1, ENSMUSG00000084682, Misp3, Calr, ENSMUSG00000087685, Gm27168, Polr2c, Got2, Pard6a, Acd, ENSMUSG00000054069, Glg1, Mlkl, Mon1b, Syce1l, Piezo1, Cdt1, Spg7, Tcf25,
Disc1, Gm45805, Mmp13, Maml2, 1700019J19Rik, Piwil4, Dnmt1, Icam4, ENSMUSG00000111446, Gm25630, Gm47643, Siae, Spa17, Or8c20, Gm23271, Or8b55, Or10aq1-ps1, ENSMUSG00000110849, Or10d1c, Or8g2, ENSMUSG00000101963, Or8b57, Cxcr5, Gm48719, ENSMUSG00000110916,
Gm47828, ENSMUSG00000099213, Gm47957, Gm37842, Lrrc49, ENSMUSG00000088743, Calml4, ENSMUSG00000110768, Dpp8, ENSMUSG00000095892, Gm23428, ENSMUSG00000111043, Mlip, Gm47829, ENSMUSG00000111423, Gm20648, Mrps22, Poc1a, Manf, ENSMUSG00000090207, Rnf123, Map4, Prss50, Cnot10, Gm38642,
Gm47069, Pomgnt2, ENSMUSG00000111873, Lars2, Cxcr6, Clcn5, ENSMUSG00000084137, Dock11, Gm16383, ENSMUSG00000082005, Fgf13, ENSMUSG00000082794, Dnase1l1, Rab39b, Gm25421, ENSMUSG00000085314, Gm14902, Cxcr3, Ftx, Rtl9, Gm15187

Transcription factor: Mafk (Maf bZIP transcription factor K)
